# CEBPB (CCAAT enhancer binding protein beta)

Organism: Homo sapiens
Source: ChEA3 tissue library, all tissues
Content: genes co-expressed with the factor in samples of this tissue

Co-expressed genes (300):
SLC15A3, NINJ1, BCL3, SBNO2, PILRA, CTSZ, METRNL, PLAUR, TNFRSF1B, PIM3, CD68, TNIP1, TYMP, MMP19, MGAT1, SPHK1, SLC43A2, SPI1, GPR84, PLEKHO2, GRN, LILRB2, C5AR1, FCGRT, EHD1,
AMPD3, OSCAR, IER3, TOM1, TNFAIP2, PIK3R5, HCK, TLR2, OGFR, EMILIN2, RELB, CTSB, SIGLEC9, LILRB4, SIRPA, MAN2B1, ICAM1, CYBA, LAMP1, MAPKAPK2, AP5B1, CD14, ZC3H12A, IFI30, PFKFB3,
VASP, SRC, ABCD1, MSC, ITGAX, CTSL, NFKB2, PSAP, CCR5, GRINA, CCR1, MAP2K3, UNC93B1, LITAF, RAB7B, TCIRG1, EFHD2, FTH1, CREG1, SQOR, MMP9, CTSD, CEBPD, ACSL1, LILRB3,
TICAM1, PLEKHM2, STK40, IFNGR2, ARAP1, TYROBP, CCRL2, RAB20, SLC2A6, FTL, PPIF, CXCL3, GRAMD1A, RNF19B, CD163, CHMP4B, MYO9B, NPL, HMOX1, NCF2, C1QA, ADORA2A, ACP5, IL1RN, TMEM127,
EHBP1L1, STAB1, ELL, STX11, SOCS3, C1QC, GAA, SIGLEC1, CXCL16, PPP1R18, TGFB1, FOSL2, SLC16A3, PRKCD, CAPG, CCL2, NR1H3, LHFPL2, SLC49A3, PLEKHO1, SLC11A1, FAM20C, APOBR, ABHD12, ADGRE2,
NPC2, RAB35, CD4, HK3, LILRB5, LGMN, IRAK2, SRXN1, NFKBIE, ARRB2, TRIM25, RNASE1, CYP1B1, KCNN4, GM2A, FGR, AP5Z1, LRP10, GNAI2, TFE3, ELF4, SPSB1, ADAM8, THEMIS2, ARL8A,
SECTM1, TPRA1, C3AR1, CSF1R, TRIP10, AQP9, TNFRSF1A, MOB3C, PARP12, ZYX, SOD2, HELZ2, LAPTM5, PLA2G7, RXRA, LRRC25, CXCL8, IL1B, CLEC5A, LILRA6, FOLR2, FLVCR2, USF2, RHOG, NIPAL4,
RAPGEF1, SEMA6B, SDF4, LACTB, LGALS9, FCER1G, VSIG4, ANXA11, CHST11, PTPN1, TMEM51, IRF5, RAB5C, LILRB1, ZNF865, KDM6B, SERPINB2, GMIP, VPS37C, NUCB1, TMBIM1, NADK, CLEC4E, RELT, GNB2,
CYTH4, ZNF710, ARHGEF2, CYBB, TBXAS1, TNFRSF14, DRAM1, OSGIN1, CHST15, STXBP2, ACP2, CMKLR1, MAFK, HEXB, VAV1, CYP27A1, LYN, FERMT3, FBRS, TLR8, FMNL1, EPOP, FPR3, CTSS, PNRC1,
NOD2, CLCN7, PTAFR, TSPAN4, FUCA1, PI4K2A, INSIG1, SQSTM1, MAP3K11, TBC1D2, SLC6A6, SIPA1, BRI3, TNF, RIN3, MAFG, DPP7, PTGS2, MVP, ARHGEF11, TRAF1, ARHGAP31, CD274, NFAM1, SLC8B1,
NCF1C, USP12, NFKB1, CHST7, STX4, KCNQ1, IL10RA, ZMYND15, STAT5A, THBD, LY96, CD300LB, FURIN, GADD45B, B4GALT5, NCF1, PPARD, TSPO, WDR81, MMP14, G0S2, LEMD2, TLR4, NCF1B, DTX2,
RARA, TREM1, LILRA3, S100A11, ENG, EML3, HS1BP3, PARP10, GPX1, RILP, SLAMF7, ATP13A3, RHBDF2, BCL6, RP11-295K3.1, CSF2RB, PLD3, MAFB, N4BP1, IL6R, ARSA, ADA2, IL17RA, DHX58, GBP2
